Organism: Homo sapiens
Source: ChEA3 tissue library, colon
Content: genes co-expressed with the factor in samples of this tissue

Co-expressed genes (300):
MBD6 SLC44A2 MAP3K11 MXD4 VAMP2 RNPEPL1 RUSF1 FLOT1 YIPF3 CAMTA2 HPS1 MINK1 CTDSP1 FBRS TYK2 LENG8 PTPN18 RNF44 SLC38A10 PRR14 WDTC1 SH2B1 NUCB1 MAU2 RXRB
LDLRAP1 RAB4B ATP2A3 IKBKE FLOT2 TMEM259 ARHGAP1 VPS28 ZMIZ2 SDF4 TNFRSF14 TNIP1 MGAT1 ARHGAP27 TMEM94 CTSZ RHOT2 SIDT2 ARHGAP17 SHFL ACVRL1 AKAP17A STING1 PPIL2 CRTC2
IL4R TTC31 MAPK3 MAN2C1 GSTK1 ARSA CORO1B EGLN2 INO80E PNPLA2 ERGIC1 RAB1B GAK PGAP6 TLE5 PARP10 MAN2B1 AP1G2 ELF4 PTK2B SCARF1 NAPA GUSB EFHD2 SLC9A8
GSDMD TINF2 TSPAN14 TNK2 CSK SULF2 SYNPO FHIP2B TSC2 RAB5C CTDSP2 MICAL1 DBNL LIMK2 USF2 ARRDC1 GIMAP6 APOBR ZNF76 FURIN ITM2B KMT2B ARHGEF2 NR1H2 CCDC88B
LRP10 SSBP3 TMEM50A PFKL CORO7 WWP2 ARHGDIA EML3 VPS39 RP11-231C14.4 PRKD2 FASTK PITPNM1 DUSP22 HDAC10 MFNG ENGASE HDAC7 EEIG1 LRCH4 RGL2 REXO1 PRKACA TMC6 SNRNP70
FLII PSKH1 CSNK1D SGSH APH1A ADD1 STIM1 PCBP1 SLC8B1 FAM193B DMTN UBXN6 SLC35E2B TAFAZZIN ECE1 GRK2 TSC22D4 CLASRP WASF2 STAT6 CAPN1 ISY1-RAB43 HLA-A DENND4B LZTR1
OTUD5 STAT5A MLLT6 TPCN1 RAPGEF1 ARAP1 DENND1C RXRA CCDC97 ZNF865 MGRN1 PPP6R2 DGCR2 ZBTB22 DNASE1L1 PGAP3 CPNE2 WDR45 CCM2 MED15 ARHGEF1 TUBGCP6 ZNF276 BTBD2 GBA2
GIMAP5 GIMAP8 RASAL3 BTN3A1 ACSS1 LGALS9 LMF2 MTSS1 USP21 TBC1D17 ZNF513 ARFGAP2 IQSEC1 CIC PITPNM2 PHF1 ZFYVE27 NADK PSD4 PCED1A SH2D3C GNAI2 CFL1 SETD1B TOM1
TGFB1 PXN SLC9A1 MYD88 OSBPL7 MT-CYB TMSB4X ARPC4 CD151 BAG6 MYO9B PREX1 BTN3A3 GRAMD1A GIMAP1-GIMAP5 TMEM214 LFNG AP2A2 PNKD RFX1 CYBC1 PBXIP1 HECTD3 RAB5B GLYR1
BICRA MLXIP NAGK ATP13A1 ETS1 DAZAP2 TBC1D10B RELA HEXD CCND3 PACS1 ANXA11 ABHD17A SUN2 GBA1 GNPTG GRIPAP1 FLI1 GTPBP6 CHMP4B MRTFA WNK4 NBEAL2 CYB5R3 CDIPT
PRKCD ST6GAL1 MT-ND1 ZFP36L2 WBP2 DAB2IP HLA-E HCLS1 NLRC5 VPS37C PIK3IP1 MVP DGKQ NUMB STAB1 ROGDI DMAP1 CC2D1B GGA1 TPRG1L ARHGAP4 CLK2 PRR12 MBD1 FBXW5
RCSD1 TTLL3 ARRDC2 YPEL3 CTSD DOCK6 MOGS SLC22A23 PBX2 UBA7 PCIF1 LAPTM5 UNC93B1 GIPC3 CTDNEP1 KCNQ1 TRPM4 PECAM1 WDR1 AC074141.1 PNPLA6 ASCC2 RERE SORBS3 CLCN7

Transcription factor: ATF6B (activating transcription factor 6 beta)
